Compound: D[Cha4]AVP
Species: Homo sapiens
Database: Probes & Drugs

Targets (4):
- AVPR1A (arginine vasopressin receptor 1A): biochemical pActivity 5.64; cellular pActivity 6.82
- AVPR1B (arginine vasopressin receptor 1B): cellular pActivity 8.92
- AVPR2 (arginine vasopressin receptor 2): biochemical pActivity 7.9; cellular pActivity 6.12
- OXTR (oxytocin receptor): cellular pActivity 6.62
